mitotic actomyosin contractile ring
Drosophila melanogaster, Gene Ontology annotations

A cytoskeletal structure composed of actin filaments, myosin, and myosin-associated proteins that forms beneath the plasma membrane of many cells, including animal cells and yeast cells, in a plane perpendicular to the axis of the mitotic spindle, i.e. the cell division plane. Ring contraction is associated with centripetal growth of the membrane that divides the cytoplasm of the two future daughter cells. In animal cells, the mitotic contractile ring is located inside the plasma membrane at the location of the cleavage furrow. In budding fungal cells, e.g. mitotic S. cerevisiae cells, the mitotic contractile ring forms beneath the plasma membrane at the mother-bud neck before mitosis.

Identifier: GO:0110085
Parent terms: is a actomyosin contractile ring
Aspect: cellular component
Evidence codes: IDA direct assay

Genes annotated directly (1):
- RhoGEF4 (Rho guanine nucleotide exchange factor 4): located in, IDA PMID:36917931
